poly-N-acetyllactosamine metabolic process (GO:0030309)
Homo sapiens, miEAA, GO Annotations indirect mature

microRNAs (10):
- hsa-miR-4307
- hsa-miR-4477a
- hsa-miR-548t-3p
- hsa-miR-548ac
- hsa-miR-548ap-3p
- hsa-miR-548bb-3p
- hsa-miR-548z
- hsa-miR-548d-3p
- hsa-miR-548h-3p
- hsa-miR-548aa
